Organism: Homo sapiens
Source: Enrichr library Jensen TISSUES
Set type: genes or proteins expressed in a tissue or cell type
Resource: http://tissues.jensenlab.org/

Genes (27):
- PLAUR (plasminogen activator, urokinase receptor)
- MMP14 (matrix metallopeptidase 14)
- PLG (plasminogen)
- MMP9 (matrix metallopeptidase 9)
- VTN (vitronectin)
- RTN4RL2 (reticulon 4 receptor like 2)
- MPZL1 (myelin protein zero like 1)
- TNFRSF10A (TNF receptor superfamily member 10a)
- TFPI2 (tissue factor pathway inhibitor 2)
- MMP1 (matrix metallopeptidase 1)
- AKT1 (AKT serine/threonine kinase 1)
- MMP2 (matrix metallopeptidase 2)
- PLAU (plasminogen activator, urokinase)
- SPATA13 (spermatogenesis associated 13)
- SERPINE1 (serpin family E member 1)
- RTN4R (reticulon 4 receptor)
- TIMP1 (TIMP metallopeptidase inhibitor 1)
- TP53 (tumor protein p53)
- ITGA11 (integrin subunit alpha 11)
- RECK (reversion inducing cysteine rich protein with kazal motifs)
- ANPEP (alanyl aminopeptidase, membrane)
- PLAT (plasminogen activator, tissue type)
- HRAS (HRas proto-oncogene, GTPase)
- MMP7 (matrix metallopeptidase 7)
- BCCIP (BRCA2 and CDKN1A interacting protein)
- SERPINB2 (serpin family B member 2)
- TIMP2 (TIMP metallopeptidase inhibitor 2)

Gene list: HT-1080_cell
